cis-Golgi network
Caenorhabditis elegans, Gene Ontology annotations

The network of interconnected tubular and cisternal structures located at the convex side of the Golgi apparatus, which abuts the endoplasmic reticulum.

Identifier: GO:0005801
Synonyms: cis Golgi network
Parent terms: is a intracellular membrane-bounded organelle; part of Golgi apparatus
Child terms with annotated genes: cis-Golgi network membrane (1)
Aspect: cellular component
Evidence codes: IBA biological aspect of ancestor; IDA direct assay; IEA electronic annotation

Genes annotated directly (4):
- cogc-3 (Conserved oligomeric Golgi complex subunit 3;Conserved oligomeric Golgi complex subunit 3 C-terminal domain-containing protein): located in, IEA
- eas-1 (putative Golgi transport protein 1): part of, IDA PMID:33370778
- gos-28 (Golgi SNAP receptor complex member 1): located in, IEA
- rnf-145 (RING finger protein 145 homolog): located in, IDA PMID:33370778

Genes annotated directly: is active in, IBA (4):
golg-2, Y47G6A.7, trpp-6, erd-2.1

Further genes annotated to more specific terms (1):
trpp-3
